# regulation of response to endoplasmic reticulum stress

Organism: Arabidopsis thaliana
Source: Gene Ontology annotations
Aspect: biological process
Evidence codes: IBA biological aspect of ancestor; IMP mutant phenotype

Any process that modulates the frequency, rate or extent of response to endoplasmic reticulum stress.

Genes annotated directly (1):
- AT4G20310 (Peptidase M50 family protein): acts upstream of or within, IMP PMID:20876872 | involved in, IBA

Further genes annotated to more specific terms (9):
- AT1G60995 (S3 self-incompatibility locus-linked pollen protein)
- AT3G54130 (Josephin family protein)
- AT4G17420 (Tryptophan RNA-binding attenuator protein-like protein)
- AT5G01960 (RING/U-box superfamily protein)
- AT5G47420 (Tryptophan RNA-binding attenuator protein-like protein)
- AT5G65000 (Nucleotide-sugar transporter family protein)
- NAC062 (NAC domain containing protein 62)
- UBP6 (ubiquitin-specific protease 6)
- UBP7 (ubiquitin carboxyl-terminal hydrolase)

Identifier: GO:1905897
Synonyms: regulation of cellular response to endoplasmic reticulum stress; regulation of ER stress response; regulation of response to ER stress
Parent terms: is a regulation of cellular response to stress
Regulates: regulates response to endoplasmic reticulum stress
Child terms with annotated genes: regulation of endoplasmic reticulum unfolded protein response (1); negative regulation of response to endoplasmic reticulum stress (3); regulation of ERAD pathway (8); positive regulation of response to endoplasmic reticulum stress (4)
